# precursor cell of the stomatogastric nervous system

Organism: Drosophila melanogaster
Source: Alliance of Genome Resources curated wild-type expression

Precursor cell of the stomatogastric nervous system of the embryo. These cells can develop by invagination or delamination. There are three distinct populations, iSNSP, dSNSP and tSNSPs, that can be recognized from embryonic stage 10-12.

Genes expressed here (8):
- ac (achaete): (embryonic stage 10, immunohistochemistry) PMID:11269504
- Ret (Ret oncogene): (embryonic stage 12, in situ reporter) PMID:26053861; (embryonic stage 11, in situ reporter) PMID:26053861
- ase (asense): (embryonic stage 11, in situ reporter) PMID:7884047; (embryonic stage 12, in situ reporter) PMID:7884047; 13 more
- Delta (delta): (embryonic stage, immunohistochemistry) PMID:8330521
- Gsc (Goosecoid): (embryonic stage 11, in situ reporter) PMID:26053861
- Gfrl (Glial cell line-derived neurotrophic family receptor-like): (embryonic stage 11, in situ reporter) PMID:26053861
- ab (abrupt): (late extended germ band stage, in situ reporter) PMID:7884047; (embryonic stage 11, in situ reporter) PMID:7498790; 6 more
- S (Star): (embryonic stage 10, in situ reporter) PMID:11269504; (embryonic stage 10, RNA in situ) PMID:11269504

Further genes annotated to more specific terms (3):
Shark, crb, twi

Identifier: FBbt:00001070
Synonyms: SNSPs
Parent terms: is a developing embryonic structure; is a somatic precursor cell; part of embryonic stomatogastric nervous system
Child terms with annotated genes: invaginating stomatogastric nervous system precursor (6); tip stomatogastric nervous system precursor (2); delaminating stomatogastric nervous system precursor (2)
